LHX4 (LIM homeobox 4)
Homo sapiens, ChEA3 tissue library, all tissues

Content: genes co-expressed with the factor in samples of this tissue

Co-expressed genes (300):
GGA2 TNR BPIFB9P RPSAP23 RP11-141C7.3 GPR17 HTATSF1P2 RGS7BP PCDH11X RP11-744K17.8 GRIA2 ERC1 FLRT1 FAM90A25P IPPK BRINP3 RP11-578O24.2 LL0XNC01-240C2.1 LRRC4C RP11-708L7.7 MPHOSPH9 MTND4P9 CADM2 USP24 ENOSF1
AGO4 HELZ FAM8A1 OMG SCN8A NRXN1 NQO2 ETF1P1 PIK3CA MTMR4 RP11-115A14.1 SPRY4 RFTN2 AASS ZNF555 PCDHB17P RPL9P32 ZNF14 ZNF250 KLHL9 RP11-496H1.1 NRG4 CYB561A3 PCIF1 MKS1
GRID1 RP11-801G16.2 DISC1 MARF1 AFG2B ZNF420 RPL34P6 DMTF1 RP11-8L18.2 ODAD2P1 KLF7 XYLB USP47 AIG1 SUGCT PPM1B CNTN3 KRASP1 SPATA31G1 DARS2 GPR85 PTPRZ1 RPL21P32 IL7 JAZF1
SNX7 PRKD3 AC024937.6 PRSS12 METTL18 TAOK1 AC008522.1 RP11-382A20.3 UBA3 MMP16 RP11-451O13.1 DNAJC18 DCX EPCIP KCNQ3 NKX6-1 MON1B POTEM PDPK2P PTMAP4 ARMC8 RINT1 CD46P1 RP11-172F4.2 LRCH2
OR6M1 BRAFP1 RP11-51F16.9 VTA1 UGT8 CTXN2 SEPHS1P1 ENTPD7 FAM90A2P NAT16 AC079355.1 MTMR9 POLR1B CCDC138 DPYSL2 CCL27 EPHB3 H2BW2 SHISA9 RP11-382J24.2 AKAP9 ARHGAP18 LRRTM3 PLXNA4 ARV1
STXBP4 ARMC1 ING1 PRR13P2 RP11-101B14.1 RPL23AP94 PPP1R37 POU3F1 VCAN RSPH10B RP11-1280N14.3 CDC42P1 ZNF211 PLXNA2 RP11-213G2.3 B3GNT6 ARID1B ZSWIM6 PCDHB4 REV3L EAF1 GINS4 LAMTOR3P2 LL0XNC01-221F2.2 NYAP2
GNRHR MSTO2P GPSM2 GALNT13 RANBP6 FBXO3 DSCAML1 ETV3L PBRM1 C16orf46 KCND2 KCNS3 ZKSCAN2 FASTKD2 TRIM24 NEFM RABEPK CAMSAP2 RUFY3 TMEM196 TEDDM1 RGPD5 UST ZSCAN21 RSU1P3
RP11-353N4.5 RICTOR HP1BP3 RP11-38C17.1 ERMARD LRRC55 TMEM255A PARG ZNF587B AP1B1P1 SRPK1 RHEBP1 CEP135 TM6SF1 PAPOLG AADAT AC024937.4 FXYD6 QKI RPL30P14 ZBTB39 RESF1 BBS9 ANKS1B PHKB
NUDT2 VSX2 ZNF594 NEFL AC092641.2 SLC18A3 PCDH15 HECTD3 MTCYBP14 FSD1L SNUPN CNOT1 CLK2 HACE1 LINC03124 LHFPL3 RP11-65E22.2 ARIH2OS RP11-288G3.4 ETNK1 IGHVII-23-1 FBXO22 SHLD3 RP11-566K11.2 SLC5A7
MRPL44 DHDDS PPFIA1 MYSM1 TMEM108 NELL1 PRSS16 ARIH2 KDM5A RAC1P4 LUZP2 CREB3L4 BAG5 DPY19L1P1 SCN3A SLC35F1 INTS2 MAN2C1 LCA5L NUP133 STRBP UFM1 ZNF260 COL20A1 PFN4
SULT6B1 MDGA2 RP11-495P10.10 TLL1 KLHL1 DOCK10 TUT4 AC027612.3 AREL1 SLITRK3 TDRD12 RAP2A RP11-436M15.1 ZNF625 TTC21B TOP2A SYT4 TSTD3P RPL5P31 RP11-64D22.1 FGD5P1 NDUFA10 MTND1P10 TUSC1 IMPA1P1
AURKAP1 RGPD6 PLEKHH1 ELFN2 LRRFIP1P1 CNTLN C18orf54 DNAAF9 ANKRD20A3P ABCA11P WDR27 PAK5 RP11-2J18.1 PLCL1 SYN3 NCAM2 RP11-819M15.2 PNPLA8 FXYD6-FXYD2 KIAA0232 GLRA2 TSR1 KIZ SYBU ZNF563
